Impaired exercise tolerance
Homo sapiens, Enrichr library DisGeNET

Set type: genes associated with a disease
Resource: https://www.disgenet.org

Genes (74):
ACAD9, AGK, BCS1L, CAVIN1, CHCHD10, COA5, COA7, COA8, COL13A1, COQ8A, COX10, COX14, COX20, COX6B1, DMD, DNA2, ENO3, FASTKD2, FLAD1, FOXRED1, GMPPB, GYS1, ISCU, KBTBD13, LAMP2,
LDHA, MGME1, MT-TK, MT-TN, MT-TS1, NDUFA1, NDUFA11, NDUFAF1, NDUFAF2, NDUFAF3, NDUFAF4, NDUFAF5, NDUFB3, NDUFB9, NDUFS1, NDUFS2, NDUFS3, NDUFS4, NDUFS6, NDUFV1, NDUFV2, NUBPL, PET100, PFKM, PGAM2,
PGK1, PHKA1, PNPLA2, POLG, POLG2, PUS1, RNASEH1, RRM2B, RSPH4A, RSPH9, SCO1, SDHA, SDHAF1, SDHD, SLC18A3, SLC25A32, SLC25A4, TACO1, TAFAZZIN, TIMMDC1, TMEM126B, TRMT5, TWNK, YARS2
